Organism: Homo sapiens
Source: Rat Genome Database disease ontology annotations
Evidence codes: IAGP association of genotype and phenotype

Genes annotated directly (1):
- ADGRG2 (adhesion G protein-coupled receptor G2): IAGP from ClinVar; IAGP from OMIM; IAGP from ClinVar PMID:25741868; 2 more

Disease: X-linked congenital bilateral absence of vas deferens
A congenital bilateral absence of vas deferens that has material basis in mutation in the ADGRG2 gene on chromosome Xp22.13.
Identifier: DOID:0111863
Synonyms: ADGRG2-RELATED CONDITION; CBAVDX; congenital bilateral aplasia of vas deferens, X-linked
Parent terms: is a congenital bilateral absence of vas deferens
